Signature: HeadandNeck_Cromer04_64genes
Species: Homo sapiens
Database: GeneSigDB
Description: Table 4 Sequences increased in tumours (64 genes up in tumours  35 of which were decreased sequences in common with previous studies The rank represents the order of the genes according to the SAM score. Numbers refer to: (1) Alevizos et al. (2001); (2) Al Moustafa et al. (2002); (3) El-Naggar et al. (2002); (4) Leethanakul et al. (2000); (5) Mendez et al. (2002); (6) Villaret et al. (2000). Genes with underlined references have an opposite expression pattern. (E)/normal (N) expression ratio
Tissue: Head and Neck Cancer
Study organism: Human
Platform: affy_HG-U95A
Source paper: PMID 14676830, Table41

Genes (61):
COL4A2, LAMA3, POSTN, NELL2, LAMC2, COL1A2, ODC1, CCL3, MMP9, MYO1B, THY1, BMP1, PXDN, KRT17, UCHL1, TNC, IL1B, ACTN1, FN1, LRRC15, SLC2A3, PLAUR, OASL, LAMB3, MFAP2,
G0S2, PDPN, PPFIA1, SPP1, COL5A2, MMP12, COL4A1, MMP1, MMP11, RBP1, LUM, MMP3, IFI6, DEFB4B, COL1A1, SPARC, COL3A1, MMP10, IL6, CHST2, MAGEA3, COL11A1, NTS, PFN2, CXCL8,
APOBEC3G, CXCL1, PLAU, MAGEA1, PTK7, PLOD3, SERPINE1, KRT16, SMOX, TNFAIP3, FAP
